Organism: Homo sapiens
Source: Harmonizome dataset COMPARTMENTS Text-mining Protein Localization Evidence Scores
Set type: cellular component
Association: protein-cellular component associations from automated text-mining of biomedical literature
Measurement: association by text-mining

Genes (19):
- BIRC2 (baculoviral IAP repeat containing 2)
- BIRC3 (baculoviral IAP repeat containing 3)
- RIPK1 (receptor interacting serine/threonine kinase 1)
- FADD (Fas associated via death domain)
- CASP8 (caspase 8)
- MLKL (mixed lineage kinase domain like pseudokinase)
- DIABLO (diablo IAP-binding mitochondrial protein)
- XIAP (X-linked inhibitor of apoptosis)
- CFLAR (CASP8 and FADD like apoptosis regulator)
- RIPK3 (receptor interacting serine/threonine kinase 3)
- TNFRSF1A (TNF receptor superfamily member 1A)
- CASP10 (caspase 10)
- TLR3 (toll like receptor 3)
- TRADD (TNFRSF1A associated via death domain)
- FASLG (Fas ligand)
- TNF (tumor necrosis factor)
- ATG7 (autophagy related 7)
- NLRP3 (NLR family pyrin domain containing 3)
- PPIF (peptidylprolyl isomerase F)

Gene list: ripoptosome
A protein complex whose core components are the receptor-interacting serine/threonine-protein kinases RIPK1 and RIPK3 (also called RIP1 and RIP3). Formation of the ripoptosome can induce an extrinsic apoptotic signaling pathway or a necroptotic signaling pathway. The composition of this protein complex may depend on several factors including nature of the signal, cell type and more. (Gene Ontology, GO_0097342)
